Gene set: nonproliferative
Species: Homo sapiens
Database: Harmonizome dataset GeneRIF Biological Term Annotations
Set type: biological term
Association: gene-biological term associations from literature-supported statements describing functions of genes
Measurement: association by literature curation

Genes (16):
- AGER (advanced glycosylation end-product specific receptor)
- BCL2 (BCL2 apoptosis regulator)
- CDKN2A (cyclin dependent kinase inhibitor 2A)
- CHN2 (chimerin 2)
- DDIT3 (DNA damage inducible transcript 3)
- EDN1 (endothelin 1)
- EGFR (epidermal growth factor receptor)
- ENO2 (enolase 2)
- ERBB4 (erb-b2 receptor tyrosine kinase 4)
- HSPA5 (heat shock protein family A (Hsp70) member 5)
- MUC1 (mucin 1, cell surface associated)
- PCNA (proliferating cell nuclear antigen)
- SERPINE1 (serpin family E member 1)
- SHH (sonic hedgehog signaling molecule)
- SORD (sorbitol dehydrogenase)
- VEGFA (vascular endothelial growth factor A)
